Disease: Early-onset spastic ataxia-myoclonic epilepsy-neuropathy syndrome
Species: Homo sapiens
Database: Orphanet rare diseases and associated genes
Description: Early-onset spastic ataxia-myoclonic epilepsy-neuropathy syndrome is a rare hereditary spastic ataxia disorder characterized by childhood onset of slowly progressive lower limb spastic paraparesis and cerebellar ataxia (with dysarthria, swallowing difficulties, motor degeneration), associated with sensorimotor neuropathy (including muscle weakness and distal amyotrophy in lower extremities) and progressive myoclonic epilepsy. Ocular signs (ptosis, oculomotor apraxia), dysmetria, dysdiadochokinesia, dystonic movements and myoclonus may also be associated.
Identifier: ORPHA:313772
Parent terms: is a Mitochondrial DNA depletion syndrome; is a Neurometabolic disease; is a Autosomal recessive spastic ataxia

Associated genes (1):
- AFG3L2 (AFG3 like matrix AAA peptidase subunit 2): disease-causing germline mutation(s), PMID:22022284
